Organism: Homo sapiens
Source: miEAA, GO Annotations indirect mature

microRNAs (12):
hsa-miR-3929, hsa-miR-92a-3p, hsa-miR-6806-5p, hsa-miR-5680, hsa-miR-135b-3p, hsa-miR-3674, hsa-miR-4438, hsa-miR-222-3p, hsa-miR-26b-5p, hsa-miR-203a-3p, hsa-miR-4478, hsa-miR-92b-3p

microRNA set: regulation of TRAIL production (GO:0032679)
